# TETRACYCLINE HYDROCHLORIDE

Organism: Homo sapiens
Source: DSigDB
Evidence: approved drug, PubChem bioassay activity

Targets (1):
- ABCB1 (ATP binding cassette subfamily B member 1)
